Phenotype: normal growth on doxorubicin
Species: Schizosaccharomyces pombe
Database: PomBase single-locus phenotype annotations
Description: A phenotype in which vegetative cell population growth is normal (i.e. indistinguishable from wild type) in a medium containing doxorubicin.
Identifier: FYPO:0005228
Synonyms: normal cell population growth in presence of doxorubicin; normal cell population growth on doxorubicin; normal vegetative cell population growth on doxorubicin
Parent terms: is a normal vegetative cell population growth

Genes whose perturbation gives this phenotype (3):
- trk1 (plasma membrane potassium ion transmembrane transporter Trk1): trk1delta (deletion, cell growth assay) PMID:16164595
- trk2 (plasma membrane potassium ion transmembrane transporter Trk2): trk2delta (deletion, cell growth assay) PMID:16164595
- top2 (DNA topoisomerase II): top2-342 (amino_acid_mutation, Not assayed or wild type, cell growth assay) PMID:25669599
